MP_ABNORMAL_HAIR_SHAFT_MELANIN_GRANULE_MORPHOLOGY
Mus musculus, MSigDB 2026.2.Mm, Mammalian Phenotype Ontology

any structural anomaly of pigment polymers in the hair shaft

Exact source: MP:0008731

Members (15):
- Slc24a5 (solute carrier family 24, member 5)
- Bloc1s3 (biogenesis of lysosomal organelles complex-1, subunit 3)
- Arcn1 (archain 1)
- Clcn7 (chloride channel, voltage-sensitive 7)
- Pmel (premelanosome protein)
- Pah (phenylalanine hydroxylase)
- Gata3 (GATA binding protein 3)
- Ostm1 (osteopetrosis associated transmembrane protein 1)
- Mitf (melanogenesis associated transcription factor)
- Lyst (lysosomal trafficking regulator)
- Liph (lipase H)
- Rhbdf2 (rhomboid 5 homolog 2)
- Foxn1 (forkhead box N1)
- Zdhhc21 (zinc finger, DHHC domain containing 21)
- Atp7a (ATPase, copper transporting, alpha polypeptide)
